# inorganic anion transmembrane transport (GO:0098661)

Organism: Caenorhabditis elegans
Source: WormEnrichr library GO Biological Process 2018
Set type: genes annotated to a Gene Ontology biological process

Genes (60):
- acc-1 (Acetylcholine-gated chloride channel subunit acc-1;Ligand-gated ion channel 50)
- acc-2 (Acetylcholine-gated chloride channel subunit acc-2)
- acc-3 (Acetylcholine-gated chloride channel subunit acc-3)
- acc-4 (Acetylcholine-gated ion channel acc-4;Ligand-Gated ion Channel)
- avr-14 (Ig-like domain-containing protein;Neurotransmitter-gated ion-channel ligand-binding domain-containing protein)
- avr-15 (Ig-like domain-containing protein;Neurotransmitter-gated ion-channel transmembrane domain-containing protein)
- B0303.11 (Solute carrier family 12 protein B0303.11)
- C14C10.1 (Phosphate carrier protein, mitochondrial)
- C33F10.12 (Phosphate carrier protein, mitochondrial)
- clh-6 (Chloride channel protein)
- F01G4.6 (Phosphate carrier protein, mitochondrial)
- F10E7.9 (Amino acid permease/ SLC12A domain-containing protein)
- glc-1 (Glutamate-gated chloride channel alpha)
- glc-2 (Glutamate-gated chloride channel subunit beta)
- glc-3 (Ig-like domain-containing protein)
- glc-4 (Glutamate-gated ChLoride channel)
- kcc-1 (K+/Cl-Cotransporter;Solute carrier family 12 member 6)
- kcc-2 (K+/Cl-Cotransporter)
- kcc-3 (Amino acid permease;Potassium/chloride cotransporter 3)
- lgc-32 (Neurotransmitter-gated ion-channel ligand-binding domain-containing protein)
- lgc-37 (Ligand-Gated ion Channel)
- lgc-39 (Ligand-Gated ion Channel)
- lgc-40 (Ligand-Gated ion Channel)
- lgc-41 (Ligand-Gated ion Channel)
- lgc-42 (Ligand-Gated ion Channel)
- lgc-43 (Neurotransmitter-gated ion-channel ligand-binding domain-containing protein)
- lgc-44 (Neur_chan_LBD domain-containing protein)
- lgc-45 (Ligand-Gated ion Channel)
- lgc-46 (putative ligand-gated ion channel 46)
- lgc-47 (Ligand-gated ion channel 50)
- lgc-48 (Ligand-gated ion channel 50)
- lgc-49 (Ligand-Gated ion Channel)
- lgc-50 (Ligand-gated ion channel 50)
- lgc-51 (Ligand-Gated ion Channel)
- lgc-52 (Ligand-gated ion channel 50)
- lgc-53 (Neur_chan_memb domain-containing protein)
- lgc-54 (Ligand-Gated ion Channel)
- lgc-55 (Ligand-Gated ion Channel)
- lgc-56 (Ligand-Gated ion Channel;Ligand-gated ion channel 50)
- lgc-57 (Glycine receptor subunit beta-type 4)
- lgc-58 (Ligand-Gated ion Channel)
- mod-1 (Serotonin-gated chloride channel mod-1)
- nkcc-1 (Solute carrier family 12 member 1;Solute carrier family 12 member 9)
- pitr-1 (Phosphate transporter)
- pitr-2 (Phosphate transporter)
- pitr-3 (Phosphate transporter)
- pitr-4 (Phosphate transporter)
- pitr-5 (Phosphate transporter)
- pitr-6 (Phosphate transporter)
- slc-25A10 (Mitochondrial dicarboxylate carrier)
- sulp-1 (STAS domain-containing protein)
- sulp-2 (STAS domain-containing protein)
- sulp-3 (Sulfate permease family protein 3)
- sulp-4 (STAS domain-containing protein)
- sulp-5 (STAS domain-containing protein)
- sulp-6 (STAS domain-containing protein)
- sulp-7 (SLC26A/SulP transporter domain-containing protein;STAS domain-containing protein)
- sulp-8 (STAS domain-containing protein)
- T04B8.5 (Solute carrier family 12 member 9)
- T05F1.8 (Phosphate carrier protein, mitochondrial)
